Telocyte (Interstitial Like Cell Of cajal) - Heart
Homo sapiens, Enrichr library HuBMAP ASCTplusB augmented 2022

Set type: marker genes of a cell type
Resource: https://hubmapconsortium.github.io/ccf-asct-reporter/

Genes (102):
- RPS12 (ribosomal protein S12)
- PDIA6 (protein disulfide isomerase family A member 6)
- PTMA (prothymosin alpha)
- MARCKS (myristoylated alanine rich protein kinase C substrate)
- ELK3 (ETS transcription factor ELK3)
- NPM1 (nucleophosmin 1)
- ANXA2 (annexin A2)
- ARF3 (ARF GTPase 3)
- SLC71A2 (solute carrier family 71 member 2)
- ARPC4 (actin related protein 2/3 complex subunit 4)
- CD34 (CD34 molecule)
- VAT1 (vesicle amine transport 1)
- TUBA1A (tubulin alpha 1a)
- ACLY (ATP citrate lyase)
- HSPD1 (heat shock protein family D (Hsp60) member 1)
- CNPY3 (canopy FGF signaling regulator 3)
- CDK2 (cyclin dependent kinase 2)
- GDI2 (GDP dissociation inhibitor 2)
- DDOST (dolichyl-diphosphooligosaccharide--protein glycosyltransferase non-catalytic subunit)
- CERS2 (ceramide synthase 2)
- TMSB10 (thymosin beta 10)
- SRSF9 (serine and arginine rich splicing factor 9)
- VIM (vimentin)
- SSRP1 (structure specific recognition protein 1)
- DPYSL3 (dihydropyrimidinase like 3)
- CAVIN1 (caveolae associated protein 1)
- TMSB4X (thymosin beta 4 X-linked)
- TMED2 (transmembrane p24 trafficking protein 2)
- SAE1 (SUMO1 activating enzyme subunit 1)
- CAP1 (cyclase associated actin cytoskeleton regulatory protein 1)
- CCT5 (chaperonin containing TCP1 subunit 5)
- RPL19 (ribosomal protein L19)
- PPIB (peptidylprolyl isomerase B)
- PDIA3 (protein disulfide isomerase family A member 3)
- ESYT1 (extended synaptotagmin 1)
- CCT4 (chaperonin containing TCP1 subunit 4)
- MGAT2 (alpha-1,6-mannosyl-glycoprotein 2-beta-N-acetylglucosaminyltransferase)
- PFN1 (profilin 1)
- TUBB (tubulin beta class I)
- CALR (calreticulin)
- COLGALT1 (collagen beta(1-O)galactosyltransferase 1)
- MTA2 (metastasis associated 1 family member 2)
- PABPC1 (poly(A) binding protein cytoplasmic 1)
- KPNB1 (karyopherin subunit beta 1)
- BZW1 (basic leucine zipper and W2 domains 1)
- LRRC59 (leucine rich repeat containing 59)
- ACTG1 (actin gamma 1)
- PDIA4 (protein disulfide isomerase family A member 4)
- FKBP1A (FKBP prolyl isomerase 1A)
- RPS18 (ribosomal protein S18)
- GNB1 (G protein subunit beta 1)
- EIF3D (eukaryotic translation initiation factor 3 subunit D)
- PRMT5 (protein arginine methyltransferase 5)
- PES1 (pescadillo ribosomal biogenesis factor 1)
- CCT6A (chaperonin containing TCP1 subunit 6A)
- FAM171A1 (family with sequence similarity 171 member A1)
- ANXA1 (annexin A1)
- TUBA1B (tubulin alpha 1b)
- CFL1 (cofilin 1)
- CLSTN1 (calsyntenin 1)
- TXNDC5 (thioredoxin domain containing 5)
- CLPTM1L (CLPTM1 like)
- SLBP (stem-loop histone mRNA binding protein)
- ANXA5 (annexin A5)
- RPL10A (ribosomal protein L10a)
- ARF4 (ARF GTPase 4)
- SHMT2 (serine hydroxymethyltransferase 2)
- RCC2 (regulator of chromosome condensation 2)
- LAMB1 (laminin subunit beta 1)
- RCN1 (reticulocalbin 1)
- RPL29 (ribosomal protein L29)
- ILF2 (interleukin enhancer binding factor 2)
- MAZ (MYC associated zinc finger protein)
- SURF4 (surfeit 4)
- MSN (moesin)
- CNN3 (calponin 3)
- RPLP0 (ribosomal protein lateral stalk subunit P0)
- RPN2 (ribophorin II)
- CDK4 (cyclin dependent kinase 4)
- SERPINH1 (serpin family H member 1)
- RNPEP (arginyl aminopeptidase)
- H2AZ1 (H2A.Z variant histone 1)
- RRM1 (ribonucleotide reductase catalytic subunit M1)
- HNRNPA1 (heterogeneous nuclear ribonucleoprotein A1)
- SPARC (secreted protein acidic and cysteine rich)
- EIF2S3 (eukaryotic translation initiation factor 2 subunit gamma)
- KDM1A (lysine demethylase 1A)
- EEF1A1 (eukaryotic translation elongation factor 1 alpha 1)
- CCT3 (chaperonin containing TCP1 subunit 3)
- CLIC1 (CLIC family member 1)
- MORF4L2 (mortality factor 4 like 2)
- PAPSS2 (3'-phosphoadenosine 5'-phosphosulfate synthase 2)
- EMP3 (epithelial membrane protein 3 (MAM blood group))
- CDK2AP1 (cyclin dependent kinase 2 associated protein 1)
- PGRMC1 (progesterone receptor membrane component 1)
- ENO1 (enolase 1)
- HMGN2 (high mobility group nucleosomal binding domain 2)
- EIF6 (eukaryotic translation initiation factor 6)
- GANAB (glucosidase II alpha subunit)
- SNX9 (sorting nexin 9)
- RAN (RAN, member RAS oncogene family)
- IMPDH2 (inosine monophosphate dehydrogenase 2)
